autosomal recessive spinocerebellar ataxia 17
Rattus norvegicus, Alliance of Genome Resources disease annotations

An autosomal recessive cerebellar ataxia that has material basis in homozygous mutation in the CWF19L1 gene on chromosome 10q24.

Identifier: DOID:0080064
Synonyms: CWF19L1-RELATED CONDITION; SCAR17
Parent terms: is a autosomal recessive cerebellar ataxia
Evidence codes: IEA electronic annotation

Associated genes (1):
- Cwf19l1 (CWF19 like cell cycle control factor 1): implicated via orthology, IEA based on CWF19L1 (Hsa)
